Transcription factor: FEV (FEV transcription factor, ETS family member)
Species: Homo sapiens
Database: ChEA3 tissue library, ovary
Content: genes co-expressed with the factor in samples of this tissue

Co-expressed genes (300):
CCR12P RP11-481K16.2 OR7E126P UCN3 HNRNPA1P58 RP11-1042B17.1 OR6L2P RP11-399K21.5 UQCRHP1 KLK12 AC010240.3 KLRC3 KRT8P30 SBK3 TMEM31 ASIC4 MUC20P1 BSN CALY CALCA AC104297.1 KB-1410C5.1 ATP2C2 AC114755.3 TMEM278
CELF3 CRYBA2 TEX13C ASCL1 SIGLEC17P AGFG2 GPR142 SLC22A17 FBXO31 OR52Y1P MEAK7 RPUSD1 ATP7A BCRP1 SERPINA9 ATP6V0CP3 KRTAP2-4 CDON OR2A25 LY6G5C CNGB1 GOLGA8T C2CD4B OR7E91P RP11-67H24.1
NAT14 MUC13 FGFR3P5 STX7 RBMXP2 DDX53 INSM1 KRT40 IHH CCDC144NL MRPL43 AC243687.1 CDH17 OR51F3P RP11-583F24.6 RP11-313I2.13 FBXL20 RP1-203C2.2 EXO5 HERC2P5 ZSWIM8 EMC9 RP11-95P9.1 KCNH6 C2CD4A
PBLD HERC2P8 STX1A ADRB1 SGSM1 RP11-312B18.1 CPLX2 RP11-368M16.5 OR7E157P CTD-2571E19.3 AP3M2 TMEM210 RP11-322L17.1 OCIAD1 MRGPRG C1QL2 MTNR1B PLA2G4F RP11-532F6.2 SLC35D3 RP11-722G7.1 RP11-160N1.8 CFAP100 ZDHHC14 SCGN
NCKAP5L EEIG1 NDUFB2P1 OR7E25P TEKT5 SLC25A24P2 SIGLEC20P SNAP25 MRGPRE HMX2 JAKMIP3 C14orf93 WNT9B NKX1-2 AC087499.7 MTND2P23 AIFM3 BCRP3 TXNDC2 SBK2 SPTBN5 VIL1 KIF3B NR0B1 NRXN1
HTR5A RPL29P32 CEACAM5 HAUS4P1 GET1 HECA ZNF865 ADSS1 PRPH2 CD180 RIMBP2 FAM27D1 STK16 GOLGA8IP OR51E2 ZNF45 CAPN8 LRRC74B RP11-561N12.5 RP11-223J15.2 RPL26P31 GSTT1 DRD4 VDAC2P4 PTPRN2
GOLGA5P1 TPI1P3 RP11-589F5.4 CBFA2T2 RBL2 CAMK2D OGA SLC9A7P1 B4GALNT2 CTD-2134P3.2 CHGA XKR7 AC131097.4 PTCHD3P3 B3GNT6 HOXB7 CFAP58 TUBB8P5 YWHAEP1 OR7E5P LHFPL4 RP4-785G19.2 CICP24 MYO7B SNX29P1
SNX18P9 DXO OR7E15P RP1-99E18.2 RP11-98J23.1 YEATS2 HSPA2 RP11-672L10.5 ASS1P9 HNF1A ZFP1 GRIN2D NECTIN4 H2AC1 PTF1A LEFTY1 AC005281.1 TTC22 LDLRAD1 MTCL3 H2BC1 LRP5L GJD3 EGLN1P1 RPL34P17
BACC1 RP13-210D15.1 MAP3K15 TREML2 SRSF1P1 CHRNB2 AC010547.9 RPL17P1 KBTBD11-OT1 EEPD1 SHOX2 RP11-34H11.3 FTH1P14 ARHGAP11B ENTPD8 SLC13A3 CIB2 RP3-403A15.5 ABO APBA1 ASIC2 PAAF1 UNC5CL IGF2BP1 VPS37C
ANXA13 SERPINB10 GUCY2EP SDCBP2 GAR1 TLCD5 BAHCC1 RP11-1023L17.2 XG USP12 KRT36 PRRT2 ARHGEF10 RPSAP38 NSUN5P2 COLEC11 HNF4G RP11-54C4.2 CTIF GORASP2 SMIM5 TRIM35 ODAD4 TIGIT DNAJC6
DYNLL1P3 CIART ARID1A PIP5K1C SMURF1 SUN1 UNC93B1 HMGB3P32 RPS3AP23 RP11-467P22.5 BCAR1P2 VDAC2P3 GPX2 IGHVII-78-1 SLC39A9 FMO10P MTCO3P38 TBC1D30 STAG3L1 SLC45A1 SUCLA2P2 FABP5P5 KIF1A C2CD4D SETD2
CBFA2T3 IFITM9P HPN HMGB3P7 RP11-481A20.8 CCNP PGGT1BP1 PICK1 NPHP3-ACAD11 NDUFA10 DYNLL1P4 TUBB8P8 RP11-191A15.1 HLA-K PSD UGDH ABCB6 THSD7A CHRNB4 BAIAP3 MTND4P30 AC010412.1 AC022405.1 MRPL53 AC002553.4
